Organism: Danio rerio
Source: FishEnrichr library GO Biological Process 2018
Set type: genes annotated to a Gene Ontology biological process

Genes (51):
cdh26, cldng, notch1b, cdh7a, jag2b, igsf21b, si:ch211-214p13, cldnd, si:dkey-237h12, cdh2, prnpb, nectin1a, cfl1, cdh18b, si:ch73-22o12, clstn3, clstn1, cdh19, cdh11, pvrl2l, ncam3, nectin3b, si:dkey-34l15, nectin4b, cdh5,
cdh4, cdh17, si:ch211-141e20, nectin1b, cdh1, prnprs3, si:dkey-30c15, cdh10a, cdh27, cdh6, cdh15, crb2b, cdh16, cdh31, LOC100329245, clstn2a, fat1a, cdh12a, cdk5rap3, cdh13, igsf21a, cdh8, si:ch211-222f23, crb2a, cdh18a,
cdh28

Gene list: cell-cell adhesion via plasma-membrane adhesion molecules (GO:0098742)
